Organism: Mus musculus
Source: Alliance of Genome Resources disease annotations
Evidence codes: IEA electronic annotation

Associated genes (1):
- Ngf (nerve growth factor): marker via orthology, IEA based on Ngf (Rno)

Disease: separation anxiety disorder
An anxiety disorder that involves the feeling of excessive and inappropriate levels of anxiety over being separated from a person to whom the individual has a strong emotional attachment or place.
Identifier: DOID:10685
Synonyms: separation anxiety
Parent terms: is a anxiety disorder; is a Neurodevelopmental Disorders
